KYSE-180
Homo sapiens, Harmonizome dataset COSMIC Cell Line Gene Mutation Profiles

disease: carcinoma, squamous cell (Cell Line Ontology, CLO_0007130)

Set type: cell line
Association: gene-cell line associations by mutation of gene in cell line
Measurement: gene mutation by data aggregation

Genes (812):
KCNH5, PREX1, TRIM51, ADAMTS12, IRX4, ANKRD11, DFFA, NPC1L1, SEPTIN9, TTC9C, ABCA13, CYB5A, EXOC6B, TMPRSS5, DST, ZNF491, MSH5, SMG1, RBM20, TMEM165, ACTRT2, LYPD6, BTK, CSN3, SLC5A2,
TRPC3, CIITA, ARID2, LRRN3, KIAA1217, GLRA1, BCAR1, HSD17B12, NCOA6, CORO7, IMPG2, TRIM72, USO1, PPP6R2, CNOT8, SLC41A1, TRPM1, EXPH5, GOLGA8H, KCNIP1, ZNF616, MDN1, ERF, ARHGEF18, AFF2,
SLC28A2, RRP36, HSPA13, ABCC2, NPY1R, MKRN3, AKR1C8, GRM6, ZCCHC7, PCM1, MYO6, GAL3ST4, PCOLCE2, SAAL1, POLA1, PSMC3, KIAA0232, NSG2, CENPS, WDR87, PTPRM, CTH, SYNGR3, FRY, NACA,
ANKRD35, CLSTN3, ZNF394, FNDC3B, FLYWCH2, FBXO24, PLG, TMPRSS11B, PIEZO1, AUTS2, NOD1, PUM3, LMNTD1, NFE2L2, WDR25, KLHDC4, POU4F1, DHX35, USP22, CSNK1A1L, FPGS, GOT1L1, AEBP1, ZNF879, FRYL,
LARGE1, PHC1, JAKMIP1, NEB, PPP1R9A, CDH7, SLCO1C1, OBSCN, HEATR4, MACC1, GLIS3, ZNF257, PCNT, PPP1R37, KRT81, ELOA2, HYDIN, LY6H, ACCSL, PNMA8B, ERVW-1, URGCP, SIPA1L3, FER, PTCH1,
TDRD9, TMF1, USP36, DYSF, C8A, MED12, WNK4, SOCS3, RPS6KA2, SRPK2, PRG4, PRX, BRIP1, LRIT1, SNX11, MAP1LC3B2, LZTR1, CUL9, NIPBL, KIF13A, ZNF667, C7, ZNF184, LDLR, CLIP2,
BCL2, CRYGS, PPP2R1A, NEMP2, SPTBN2, RNF220, PPP2R3A, NGEF, OPN4, ADGRF3, HNRNPH3, TRANK1, MYO18B, NISCH, GRIK1, SPTY2D1, TNR, DHX9, TRPM4, MRPL15, KANSL1, IL16, KIF19, CTNND2, OR10K2,
MYLK3, PLCE1, AMPH, OR2L8, KLHL13, SLC22A23, NIPAL4, FAT3, MS4A4E, CTDSPL, RIMS2, AZGP1, UVSSA, MRAP, MAMDC4, GARNL3, TMEM116, PICALM, ASB16, USH2A, ZNF417, BAZ2A, SDHB, CD33, MROH7,
TBX6, CAPN8, FMO6P, TPH2, USP2, ABCA9, HTR3B, CYLC1, CEP131, METTL5, PDE8A, TMEM53, KIAA1191, DNMT1, NGFR, RPTN, CIC, SLTM, ZNF254, ULK3, ABCC5, HLA-C, CACNA1A, ATP2B2, TGFB3,
DRC5, USP41P, MRPL21, TENM4, USP39, KRTAP10-7, STK31, HDGFL1, TTC8, WIZ, CCDC141, OR10A7, CBL, SSB, ILF3, RPP40, ACTL7A, ZNF438, NPSR1, DENND1A, GPX8, MYH7B, GH1, ZMYND8, GNB2,
WDFY4, ZNF222, TGM3, CDH23, SCARF1, COL4A3, CWC27, LAMA3, KANK1, GOLGA3, SLC22A1, MPEG1, ESAM, ATP1A3, PTPRS, RPAP3, MYCBP2, MICAL1, ATP2A1, CXCL5, ZNF343, C6, SNX9, ALDH16A1, DOCK9,
PLAUR, TMTC4, TMEM92, DBF4B, CUX2, MXRA7, KIR3DL1, H2BC5, SLC45A4, POLR1E, HRC, RUBCN, ALDOB, SNTG2, DACH1, OR2L2, ARMC8, PPEF2, YBX1, PDZD2, IRX6, JPH2, LGALS9, ADRA1A, PHOX2B,
GRK7, LPP, HSF4, IFIT1B, MANEAL, KLHL4, KPNA4, LRRC53, ZNF790, ARGFX, NPNT, NFATC1, VENTX, CTCFL, OTOGL, CLYBL, OSBPL1A, MICU1, WDR17, DTNA, COL1A1, AMZ1, SOS2, ZBTB7B, TRPM7,
CYFIP2, DYNC2I1, TBC1D4, SFRP2, BMS1, ST18, CPNE4, TEAD3, SLIT2, IQGAP3, PCMTD2, ZNF431, CLMN, ADH1A, MCF2L2, SEMA4C, ZNF568, CDH8, PLA2G7, LRP12, TAF6L, COL5A2, EEF1A1, FAT1, MAP1A,
OCA2, ZNF92, KIAA0825, AMOTL1, INTS1, RABGAP1L, N4BP2, EIF4A1, SCAF11, MYBPC3, BRAF, RAI1, DRD4, SLC47A1, HERC2, HADHA, FBXO21, KRTAP5-9, KRT76, ANKRD6, SAMD9L, INSC, OR7A10, GLT6D1, ZNF449,
NBEAL1, NF1, URB2, GNB1, GATAD2B, SLC22A11, LRBA, FCN1, BCL11B, DDX49, FAM90A20, KNL1, CMTR2, NSUN2, TTC39B, EHHADH, GALP, OR2L1P, RPL27A, FBXO40, HSP90AB1, SH3PXD2A, OPTC, PLPP4, HEATR5A,
MBNL2, ADAMTS18, TUT7, PSMG2, PWWP3B, KMT2C, NEK3, OR13A1, SEC23IP, RASL10B, MYBPH, TMEM33, GRK2, EGFLAM, FAM47E, NUP155, CLSTN2, MTMR10, TM6SF2, TREX1, ZNF653, DEUP1, KALRN, PKDREJ, SLC2A1,
RAET1E, STAB2, ABHD1, ACRV1, KAT8, MPV17L2, ATP5MGL, ADRA2C, GALNT10, HIRA, SRGAP2, PNMT, RPL27, NRAP, GLI1, LPCAT4, GOLGA4, PRKDC, CGNL1, SOCS5, ZNF844, RUNDC3B, ZNF415, IP6K2, PLAAT1,
FANCI, HECW1, PLSCR3, HIPK1, TP53, NFKB1, GPR180, SACK1C, PPP1R12A, RASEF, ITPR1, NEXN, FREM1, SLITRK5, FBXL18, CAMK2B, PTPRB, SLC13A4, LUZP1, RINL, CEACAM16, TMPRSS15, TJP3, OR6C6, TMEM175,
CDC42BPB, DYNC1H1, TUBB6, FAM169A, COL3A1, CRACD, AGR3, SI, TPP2, FUT8, PRKAR1A, MACF1, LPCAT1, PIK3C2G, FAM135B, COL18A1, LRP1B, VPS8, ATG4D, UBAC2, TULP1, GABBR1, ERCC4, SOHLH1, NTSR1,
GYS2, NRXN2, MUC4, KRT28, USP19, RPH3A, WIPI1, EPB41L3, ARMCX5, PCBP3, BDP1, ARL5B, ZFHX4, OR4C15, MTUS2, VCAN, EPHA6, ABCB5, POLD4, PTPRK, RNF146, ZNF23, BLK, MTERF3, GRIK5,
FBXO30, ZW10, LIG1, PCDHGA4, SLC26A1, SEC31A, SDSL, OSGEP, TCHH, ITGA9, SLC2A10, NCKAP5L, PCDHA11, AVPR1B, MYLK, BMP3, CHRM1, H1-6, NME8, FAM133A, DDX17, POGLUT2, HTR3C, LRCH2, CACNA1G,
SERPINA6, FOXC1, KIN, OR2T10, COL8A2, DISP2, RALGAPA1, TMEM102, PRPF40B, CCDC144A, FOLH1, SMPD3, EIF2D, WWOX, CHL1, ZNF780A, MAP3K3, DNAH10, TRIML1, ESPN, LYVE1, MPP7, ASXL3, ANPEP, KCNA6,
GAB1, OR4K5, HLA-DQB1, ANKIB1, ADD1, SLC43A1, DIS3L, PCDHGB3, RAD54L2, MOGAT1, DNAH1, SIK1, DAB2, ZFYVE26, ADAMTS19, AIM2, ANKDD1A, MYOZ3, CELSR1, DNAH5, PRPSAP2, CCDC160, ICA1, ZFP28, MEF2C,
MATN2, OR10J1, ADGRV1, FERMT2, LHFPL7, CHD9, ANKS3, NEIL2, IGFBP4, IFNL2, ATP11A, DYTN, OR4N2, SNAP91, LRRC37A3, POLI, WDR81, CYLC2, ZNF737, ZNF799, KRT14, IGSF8, SRRM4, KCNQ3, KCNJ12,
SELP, MNMIP1, YIF1A, HAPLN4, SGSM3, TOP1, SLC37A2, ANKRD36C, HHLA1, IL25, BAG3, C3, FGF6, TNC, RNF213, ZNF831, ATG2B, RELN, IQCJ-SCHIP1, ZNF285, BPTF, ARHGAP42, PRPH, PHEX, DISP1,
GRID1, SLC25A3, NXF3, ELOVL7, DRG2, SYNE1, PKD1L3, PLA2G2C, NPBWR2, THOC5, SPHK1, LGI1, PHTF2, ABCC12, ADAMTS16, TSC22D1, MS4A14, PCLO, LZTS2, CARMIL3, DOCK5, TBC1D3, PCNX1, HVCN1, MED23,
SCHIP1, A2M, ALPL, ANKS1B, GLYATL3, PPARG, ADGB, MTA1, DNAH6, APBB1IP, TSSK3, MYH1, FYB1, TMC7, SLX4, PHRF1, MYO15A, ANKRD30BL, CDH24, RBM19, B9D2, ITIH4, RIPK3, GSG1L, EOMES,
DNAH8, NALCN, ABCC6, MED12L, COL9A1, KDM6A, UFL1, CRNN, ZBP1, DLL4, KEAP1, C1QA, OR51I2, LRRC14B, EPN1, SEH1L, DZANK1, CA13, KCTD3, FAM153B, LRRC25, OR6C68, SCCPDH, CNNM2, CDC42EP2,
AVEN, IGHMBP2, OR2M5, EPB41L2, SRCAP, SLC4A11, RANBP17, UPF3A, CADPS2, SCN5A, OTOG, ZNF84, UBTD2, DHX16, USP51, TMC3, SLC8A1, NCAPD3, CEP170B, FSTL5, TSGA10IP, FGD6, ATG2A, INTU, MUC16,
ERN2, ZDBF2, PDCD11, LAMA1, ZNF608, BMP8A, TRA2B, SIRPA, RTL3, TMEM52B, SLIT1, TNXB, MORF4L1, MASTL, OR4A16, ZNF708, EFCAB6, NLGN1, SYBU, MPDZ, CD163, NLRP10, ALDH5A1, MAP3K4, B3GALT4,
HOGA1, OBP2A, MINK1, CYP21A2, PCDH19, ANKRD27, F13B, INO80E, DNAH11, DOCK6, SSX5, MUC6, AK9, KY, MEGF8, CDK13, TINAG, ZNF14, LRP4, ZNF783, HIVEP3, LRRIQ4, SLFN12, AGO4, PRDM4,
MYO1C, PKD1L1, ZEB2, TBC1D31, TDRD6, GTF2B, OR2B6, KDM3B, OR5M3, PGGT1B, LRRC8D, ARHGEF7
